Organism: Nakaseomyces glabratus CBS 138
Source: Gene Ontology annotations
Aspect: molecular function
Further genes annotated only to more specific terms: 524
Evidence codes: IEA electronic annotation

Genes annotated directly: enables, IEA (32):
ALA1 CAGL0A00517g CAGL0E02585g CAGL0E04400g CAGL0G01606g CAGL0G06270g CAGL0G06666g CAGL0G06974g CAGL0G08085g CAGL0H04477g CAGL0I04312g CAGL0I04400g CAGL0I05544g CAGL0J01870g CAGL0J08030g CAGL0J10230g CAGL0K05027g CAGL0K11726g CAGL0L00407g CAGL0L00715g CAGL0L01419g CAGL0L07348g CAGL0L11814g CAGL0M02035g CAGL0M11308g
CAGL0M12991g CAGL0M14025g CCC2 DMC1 ENA1 KRS1 PMA1

GO term: nucleotide binding
Binding to a nucleotide, any compound consisting of a nucleoside that is esterified with (ortho)phosphate or an oligophosphate at any hydroxyl group on the ribose or deoxyribose.
Identifier: GO:0000166
Parent terms: is a nucleoside phosphate binding; is a heterocyclic compound binding
Child terms with annotated genes: purine nucleotide binding (515); pyrimidine nucleotide binding (1); cyclic nucleotide binding (1); ribonucleotide binding (500); flavin adenine dinucleotide binding (19)
